Transcription factor: cfi-1 (AT-rich interactive domain-containing protein cfi-1)
Organism: Caenorhabditis elegans
Source: TF2DNA, genes with a predicted binding site upstream (part 4 of 5)

Predicted targets, continued:
cct-1, pld-1, lgc-26, Y54F10AL.1, srfb-1, srab-7, ent-7, C41D11.9, C36B1.11, F20B6.4, K02D10.1, clec-112, abu-3, eif-3.I, lon-8, pix-1, Y73B3A.1, rnp-8, K09C4.10, spe-58, scav-5, F35C11.6, twk-33, vps-72, cah-1,
K08H2.3, T22F7.3, spig-7, K05F1.1, T14G12.6, rec-1, srd-56, arl-8, fbxa-194, srg-10, F59B1.2, nssp-41, F38B2.2, pals-15, Y57G11C.31, fars-3, fbxa-11, fbxc-48, ech-9, flp-4, clec-82, swsn-7, T05B4.8, F15E6.4, F16A11.1,
ocr-3, F43C1.5, F39F10.3, mlk-1, lipl-3, mes-4, coa-5, lips-6, C52E2.5, grsp-4, F17C8.3, cox-19, ntl-4, gna-2, such-1, F01D5.1, F40F12.3, C54E10.6, M01B12.4, ula-1, clec-4, fbxa-50, F55D12.5, zhit-3, cyp-33D3,
D1065.3, sra-11, F36H12.16, rsp-7, F27E5.7, T01H3.5, W06G6.2, vab-23, klp-17, gly-18, ZK84.2, T05A1.5, egl-30, Y59A8B.25, paml-1, F31F4.11, srh-97, C53D6.6, sra-39, daf-25, C05D9.3, grd-12, K06A4.7, C12D8.21, immt-2,
srbc-62, srsx-7, T28F4.3, dsbn-1, atg-4.1, ssq-4, mca-1, nepr-1, C24D10.5, F43C11.11, K01A2.6, B0348.1, Y32F6A.5, C35B1.4, T15H9.4, best-6, cdkr-3, E02H4.6, F20C5.6, D2030.7, afmd-1, lin-45, T06D8.2, hot-1, tir-1,
F26A3.7, F27D4.6, srx-97, arrd-3, F35B12.9, ZK688.4, C56C10.6, cbs-2, sdz-19, srb-2, C16H3.3, F23C8.13, F19C6.2, Y57G11C.23, fbxa-91, ras-1, C27D6.1, fcp-1, col-187, noah-2, clec-249, T04D3.1, Y75B12B.1, flad-1, sli-1,
Y41D4B.24, fbxb-97, daf-37, gldi-5, phf-10, C49C8.2, K10C2.8, Y47H10A.2, C23G10.1, Y69H2.9, col-83, nlp-27, B0281.1, gcy-8, acr-18, alh-1, C02G6.3, K07E8.6, gst-12, C55C3.4, nlp-63, C48B4.12, pud-2.2, sra-12, nhr-148,
cdh-5, C10A4.1, F11E6.11, hpl-2, K10F12.7, Y43E12A.2, R05C11.2, che-7, srh-204, cest-33, cka-1, wrb-1, snf-10, K12B6.9, msi-1, F43H9.4, fpn-1.2, nlp-51, C41H7.9, B0564.9, cah-3, K02D3.1, ctsa-2, cfi-1, acs-6,
C05D9.4, hlh-25, F59A3.2, ilcr-1, F32B5.6, ZK1240.8, let-711, Y48B6A.13, F13A2.9, ZK546.7, B0273.1, W10G11.19, C04E7.4, irld-14, aqp-10, F41E6.8, sop-3, F21C10.1, Y40H7A.2, Y113G7A.12, clr-1, zfp-3, C32H11.4, Y17G7B.23, M04C9.1,
C10G11.6, set-14, sdz-31, rpl-11.1, srh-248, mpst-5, str-3, hsp-16.21, C27C12.1, Y75B7B.1, sun-1, Y53G8AM.2, snu-23, his-12, T06D4.6, sma-4, F59E12.3, T09B9.4, C18E9.5, F56D6.11, gmpr-1, mppa-1, str-67, ttc-17, del-5,
srh-122, Y6B3B.3, chtb-3, C40A11.6, 21ur-14670, him-10, ins-6, ttr-1, F55H12.4, gtnt-12, clec-135, ufd-3, Y39B6A.34, F28E10.5, abu-13, F59A7.11, prdh-1, egl-47, W05H12.2, C06E8.5, svct-1, gar-1, madf-4, tmem-218, F36H12.3,
cwp-5, aph-1, C29F7.2, algn-11, acdh-6, F10E9.12, vha-18, ced-6, str-64, F14F9.6, F59B2.15, srh-264, srx-102, mdt-10, ddn-3, C48B6.9, gtnt-47, bath-3, srt-72, T01D3.3, rpms-1, sre-38, F41H10.12, clec-228, T19B10.2,
F44A2.3, tpst-1, lfe-2, C17C3.2, cyp-33C8, Y51B9A.6, C29G2.3, ztf-15, lin-53, lgc-23, clec-173, C11D2.4, clc-23, F35G2.1, F58B4.6, F21D5.4, Y49F6C.6, T27A10.5, lrk-1, ZK1053.2, spe-9, nhl-1, ugt-17, D2096.7, C10A4.7,
Y97E10AR.2, K09F5.1, Y38E10A.8, smi-1, clh-3, crn-3, Y39A1A.27, srh-282, C45G9.14, T24D8.6, Y105C5A.1273, fbxa-108, ife-3, Y39G10AR.9, usp-48, T24C4.2, srx-6, trap-1, srj-21, ess-2, M03F4.4, C47G2.8, hal-3, gpd-2, F57B1.1,
C38D4.7, str-112, Y73F8A.26, reps-1, zyg-11, F55A11.1, taf-4, F36H5.10, C05C10.8, edc-4, clc-15, klf-3, C27F2.7, ncs-7, C09G9.5, F10G2.4, F44D12.8, Y64G10A.10, asm-1, erl-1, K07A12.8, T20H12.1, pps-1, lips-2, hlh-15,
srg-31, Y57A10B.7, clec-168, gei-6, aat-5, F44E7.7, mib-1, srz-103, ceh-44, ZK512.8, Y62H9A.1, gopc-1, T26E4.10, gas-1, Y105C5B.5, K02F3.12, fbxb-99, C29F9.12, Y57G11C.20, T07G12.2, scl-27, F53G12.13, Y54H5A.2, T16G1.18, T25B9.8,
otpl-7, F36F12.7, gsox-1, fbxb-66, pqe-1, F56D2.2, F38C2.7, fbxb-115, hir-1, math-35, ubc-18, Y60A3A.8, B0281.4, cnc-3, brp-1, gcy-7, F54G2.1, C54D10.3, gem-1, F56G4.6, H03A11.2, T03F1.11, F35E8.1, ZC196.8, nhr-162,
K08D9.4, F48G7.9, vab-19, zag-1, lpr-2, nssp-42, F35F10.5, F01E11.3, R07C3.13, C36A4.4, acs-5, F13C5.3, aak-2, C32B5.15, T07D10.1, lmd-5, fbxa-214, spp-29, ttr-43, F47F2.3, F55F8.7, srj-37, T25B9.11, C25E10.13, math-42,
sre-32, C51E3.10, Y94H6A.5, srd-42, ZK909.3, acn-1, sand-1, Y73C8B.1, B0207.2, srw-139, ptr-24, H12I13.1, T14G11.1, T11B7.2, T25G12.6, Y12A6A.1, clc-5, Y32G9A.11, ugt-24, C02E7.8, let-49, srd-65, bus-24, T25B2.2, C02E7.10,
F13H10.5, C08F1.11, pqn-53, T05H4.15, ZK355.3, paf-2, sup-9, cul-2, C28G1.2, H05L14.2, egg-2, ZK1025.2, atgp-1, icd-2, nhr-10, Y74C10AL.2, metl-18, mif-3, ZK353.2, nhr-291, dex-1, srj-10, cuc-1, F08A7.1, F57B1.6,
sru-4, F25E5.1, T01H3.3, pfd-4, sad-1, T24E12.1, hxk-1, cyn-4, nspg-10, ist-1, C16D9.4, Y26E6A.3, cgh-1, ani-3, Y48G1A.2, F44F4.9, Y47G6A.21, T28A11.18, F11A5.5, bcmo-2, srlf-18, F47B8.5, K03H9.3, egl-10, bar-1,
C09G4.4, dcaf-13, tph-1, srj-1, Y68A4A.10, obr-2, jmjc-1, W02F12.8, pars-2, B0205.1, rbm-17, C30F8.3, E02H9.2, ppfr-4, W01H2.2, cpf-2, srbc-6, F29A7.3, F36H9.8, ech-4, unc-53, ZK899.5, cft-1, msd-2, Y106G6H.14,
B0302.4, srab-20, irld-28, F31A3.5, wht-2, glct-5, pals-33, nhr-242, nas-24, fbxa-72, R13D11.10, T22E5.7, K06A9.3, ubq-2, iglr-3, meg-1, R12A1.3, lgc-53, sdc-3, T24C12.1, mans-4, Y38F1A.4, F43E2.6, W06F12.3, T28B4.2,
cdh-1, F11G11.5, tnt-4, col-77, F26F2.5, R11D1.7, nlp-50, C06E2.9, ZK265.7, suco-1, srw-68, dgk-3, spe-5, srg-56, srg-41, Y69E1A.3, col-146, Y56A3A.7, F31A3.3, M01E5.2, rmd-2, vps-52, frpr-18, Y59E9AR.8, F13D12.3,
F17B5.1, C38D9.8, C50F7.3, mtcl-1, Y39A1A.21, rml-4, F41C6.2, cyp-13A7, R05D3.5, rrf-3, sem-2, F07B10.7, erfa-3, F58A6.5, pqn-63, coh-4, F41D3.7, wve-1, W02H5.2, T08G2.2, C17H11.5, xbx-4, T03E6.8, syf-1, pcp-3,
sra-27, nspg-11, K10B3.5, F32D8.5, Y38A10A.2, lpd-9, glo-2, rpn-6.2, gly-15, F47B3.6, dsh-2, C33B4.4, F14B8.4, syx-5, gst-16, ddl-1, lgc-6, lipl-6, mbtr-1, F18E2.15, odr-10, W04A4.3, oac-23, Y38H6C.13, his-44,
C17E4.20, T10B5.3, Y57A10A.3, F47G3.4, F16G10.8, srsx-24, F42A10.7, immp-1, F16H6.4, nhr-149, efn-4, R10E8.1, fipr-26, Y41D4B.1, ace-4, hip-1, Y48C3A.18, sra-36, F38E11.6, ZK1248.19, ugt-37, srbc-48, F14H3.9, far-7, M03F4.6,
clec-42, str-252, hgo-1, C06E2.1, pfas-1, B0207.9, asp-16, C53C7.3, anoh-2, K08C9.1, F57B7.2, Y11D7A.3, nasp-1, Y92H12A.2, Y71H2AM.11, nspb-6, B0272.4, C16D9.6, slo-2, gsr-1, twk-21, F56C9.8, D1005.4, C45G7.4, che-10,
ces-1, cpb-3, nxt-1, lgc-57, str-13, T02B11.8, Y116A8C.463, cccp-1, him-8, gbb-2, B0238.9, oac-60, eat-17, F46B3.14, F41D3.6, immp-2, mrpl-23, nse-1, nhr-268, ndua-5, vha-5, Y57G11C.7, T28F4.6, mltn-9, C31H1.1,
ador-1, eri-1, E02H9.1, rfgp-1, dod-3, pfkb-1.2, vha-4, tbx-37, hsp-12.6, C43E11.5, ZK177.2, T13C5.10, srh-289, F10G7.12, F46F5.11, dagl-2, sym-4, Y38H6C.15, R07A4.4, ZC477.7, kin-1, clec-63, C55C2.3, Y32B12C.1, rege-1,
laat-1, R10F2.4, Y50D4C.6, fbxc-45, bcas-2, C01C10.2, C04F6.7, C02F5.13, Y116A8C.10, C08D8.1, tbh-1, str-47, srxa-2, dapk-1, C17B7.2, guk-1, glct-1, F52G3.4, fem-3, Y59E9AL.4, W05F2.3, kcc-2, T23G11.1, sri-57, Y37F4.8,
goa-1, wht-7, F28A10.9, F49C12.1, Y51A2D.13, F09C6.16, glb-5, alh-2, srx-86, sea-2, sri-45, K03B4.9, K04E7.1, srh-216, C06C3.12, Y61A9LA.7, chil-21, hrg-9, nlt-1, prx-13, atp-3, cyp-14A2, R11H6.2, srz-32, T08D10.5,
snx-6, R05C11.4, srh-136, chil-1, tcc-1, srz-43, pigo-1, trp-4, EEED8.15, ZK1010.5, msp-113, twk-18, str-200, set-27, cdk-12, syg-1, sodh-2, C14A4.6, ssup-72, B0348.2, R10A10.1, R05H5.3, Y71G12B.18, pik-1, gldi-11,
srx-118, npp-4, Y39B6A.30, Y105E8A.32, btb-17, lon-3, moc-1, T23F6.3, srz-97, mct-6, cec-8, gon-14, ptp-1, C54H2.4, C47F8.3, skih-2, C38C10.3, C09H10.5, acox-1.2, sod-5, npp-3, M04B2.7, C28F5.4, fbxa-57, F13A2.10,
catp-1, T28B8.1, bgnt-1.4, srh-130, col-44, pelo-1, T24E12.12, srv-11, F44E7.9, T21B4.15, F35E12.10, K09H11.15, tmed-13, tent-5, nmtn-1, clpf-1, C35B1.5, sru-24, srz-64, try-13, T04A6.1, K05C4.10, idpa-1, pdcd-2, adh-5,
R03H10.4, Y54G2A.52, ZC443.1, ssp-10, egal-1, C09H5.1, C33D9.13, Y19D2B.2, str-193, C01G10.9, exoc-8, marb-1, sru-20, hsf-2, K02E11.5, M28.10, C54C8.4, evl-14, F41D9.2, K10H10.7, ugt-30, dnj-14, srw-39, F21C10.5, micu-1,
K09E2.2, F38E1.11, vps-15, srx-32, mcd-1, xbx-9, fbxa-172, F08A8.8, W03F9.9, dpy-2, cdd-1, pes-10, gtap-1, tmed-4, R05H10.3, obr-4, srbc-19, gcy-29, E04F6.6, C10C6.3, F55A11.6, dhs-24, ttr-45, K07F5.7, M57.3,
clec-92, ctsa-1.2, C02F5.2, clec-230, lin-56, F22F4.4, Y38H8A.4, nkat-1, pqn-76, F08G2.5, tsen-34, F08B4.3, syp-5, F23H11.7, C53A5.13, Y51B9A.9, C50F4.1, twk-2, F21H12.2, pqn-83, str-97, srsx-15, F36D4.4, F01F1.3, F36H5.14,
C47C12.2, Y43C5A.4, clec-7, spe-36, mltn-3, nog-1, F33C8.4, Y51H7BR.8, D2092.10, pygo-1, C08F11.7, droe-8, F55A12.5, W10D9.1, nhr-189, F35G12.7, lys-2, Y116F11B.14, set-18, flp-11, exos-3, srb-8, sru-40, W04G5.4, prel-1,
lotr-1, smz-2, C04E7.3, deps-1, deg-3, F23D12.4, F17E9.2, F52B11.5, B0198.2, D2096.11, Y54G2A.32, lig-4, grsp-3, str-102, Y57E12B.10, T04A8.18, fbxa-64, ndx-4, tyra-3, Y55F3BR.2, F16F9.4, pho-10, srh-219, ceh-27, H37A05.2,
nemt-1, srj-20, D1086.2, C06B3.1, Y71G12B.10, W05H12.1, M03A8.3, W02D7.9, tre-3, C54D10.13, tmed-1, fbxb-46, C30F12.4, bath-10, srh-246, zig-5, dod-22, 21ur-14916, ttr-54, F55H2.8, Y47G6A.29, bet-2, F27E5.9, srx-128, F16G10.6,
T05G5.1, rnp-1, try-10, K12H6.4, C46C2.7, rpl-27A, folt-1, col-20, R02F2.4, tln-1, K01A2.10, C17C3.5, T20B12.4, F01G12.18, K12H6.8, lmd-3, ced-8, C18H7.4, F49F1.14, R11H6.5, glb-7, tbc-6, fbxa-161, F32D8.13, ptr-12,
emb-9, Y19D2B.1, F26H11.4, K04F10.2, F36G3.2, gst-3, srd-68, F14E5.2, maa-1, srw-122, clpr-1, R08E3.3, fbxa-131, F27D4.4, unc-87, F56F4.4, vpr-1, pho-14, tomm-40, citk-2, sago-2, sre-36, ipmk-1, mpst-3, mrpl-12,
lrpr-1, C04G6.6, vit-4, avr-14, zhp-4, Y76A2B.4, sta-1, pfn-2, C18H7.12, C03F11.2, Y105C5A.508, C44E12.1, htp-1, B0272.3, F56B3.4, F25D1.8, dhhc-7, marc-4, str-23, penr-1, sra-2, gcp-2.3, mlt-9, F47C12.1, alh-13,
dcap-2, F55E10.1, gpa-13, der-2, fbn-1, pals-36, F43C11.1, dod-19, ZC404.16, sre-19, C05D2.8, srg-1, C13A2.3, C16D9.3, Y9C9A.17, srh-44, W08F4.3, T25B2.1, srh-218, F16H6.5, sre-33, F56F10.2, clec-239, R07C12.2, mtr-4,
B0457.4, fbxb-75, ncs-5, unc-84, ZK1240.11, trp-2, W09B7.3, T06F4.3, dhhc-8, C11E4.6, C04F5.8, cec-3, F10C2.3, dus-2, C07A9.10, F46H6.5, gadr-3, frm-10, fipr-5, srx-56, Y43F8B.29, R13A1.10, fbxa-111, Y71G12B.25, ZK512.10,
tmie-1, rpb-4, F26F2.3, fbxa-26, scrm-4, F10G2.2, Y105E8A.2, C46E10.8, ins-11, ccm-2, ZK973.11, F38A1.8, Y73B3B.1, sra-7, F15H10.10, F54G2.2, R05H11.2, atf-2, H12D21.10, F44E2.9, srsx-26, F46F2.4, gst-18, srlf-4, egl-8,
K07B1.7, F08G12.3, kbp-2, F21G4.1, F02D8.9, E01A2.8, ergi-3, hmg-6, T14B4.3, nhr-16, D2045.5, mrps-21, F17H10.4, C34C12.1, Y119C1B.3, F54H12.8, K02E11.7, spon-1, henn-1, C27C7.7, C14A6.3, cox-6A, Y39B6A.41, C30E1.3, fib-1,
Y49A3A.3, F55A3.2, vti-1, R08F11.7, C15F1.2, fbxc-42, tsfm-1, Y51H7C.13, strt-7, clc-6, R08D7.7, ufbp-1, W04E12.3, F37H8.2, frpr-11, tin-44, lrp-1, srw-144, fut-8, K02E7.6, pals-28, zyg-8, tebp-1, F40E3.6, hch-1,
cpsf-1, F40G12.5, catp-5, Y69H2.10, efn-3, F56H6.4, toh-1, Y47D9A.1, pry-1, H01M10.2, C54G4.2, unc-47, Y37E11B.7, str-8, srsy-1, T19C3.4, D1044.7, unc-39, W02D9.7, nssp-79, C18D11.10, nspb-1, H06I04.3, vhl-1, C45G9.6,
rad-51, T02B11.4, twk-45, F35F10.14, T22F3.8, clc-1, T02G6.2, cyp-34A9, K07E12.2, cutl-21, F34H10.2, Y67D8C.4, sec-31, F36D3.5, agns-1, set-32, div-1, ZK1248.4, C31E10.5, nhr-118, F59D12.2, K11H12.6, W05B2.2, K08D8.5, zig-4,
abhd-3.1, fah-1, C24A11.2, Y41D4A.7, C26B9.7, C24D10.6, T01C3.3, ugt-56, T28H11.8, T19C9.8, Y25C1A.8, math-5, crn-6, agef-1, C52A10.3, C08E8.3, Y56A3A.30, ceh-32, col-117, tag-329, B0507.8, ddl-2, W08F4.13, acs-7, gst-14,
Y44A6B.3, dylt-3, nol-53, bath-24, K01G5.10, npr-1, pbo-1, str-14, C49A9.6, rad-8, Y69A2AR.27, nep-3, wrt-5, srd-75, srh-116, F35G12.5, R05G6.12, gpcp-2, clip-1, C56A3.5, F35H12.7, H18N23.2, C50B6.7, C06E1.1, col-141,
T25B9.12, F59A7.12, srt-35, fbxb-80, cht-6, cpd-1, tba-5, F36A2.9, ZC250.2, AH6.3, T19A6.4, R119.1, sre-3, prx-5, srw-97, srb-15, T19C3.5, cest-10, nlp-32, T24D5.2, C02H6.3, F59F4.3, F22D6.8, dog-1, eif-3.G,
crt-1, F48E3.9, alh-5, nrps-1, R11E3.1, C50A2.3, spl-3, npr-34, tmem-208, nhr-203, ugt-2, frm-7, Y110A2AM.1, str-168, clec-45, R160.6, ndk-1, gfrp-1, Y70C5A.3, ptc-3, T26E4.3, F35D11.3, glna-2, sams-4, akap-17A,
exos-7, ZK418.6, C33G8.2, T20B12.3, F28B4.4, eef-1B.1, npr-29, F26H9.5, Y71H2AM.20, Y22D7AL.9, ttc-1, pgap-2, pycr-4, tnt-3, str-5, Y22D7AR.2, F49E8.7, nlp-60, oac-26, cox-11, fbxa-162, pign-1, Y71H2B.5, kel-10, sdn-1,
K08D8.2, fbxa-192, C17H12.12, C37E2.2, pax-1, M04C9.3, F10E7.5, tli-1, K08D10.13, lgc-21, col-8, nfs-1, srh-207, rom-4, ceh-41, lipt-1, tbp-1, Y46B2A.3, pals-5, clec-53, nas-5, clh-5, smut-1, C47E8.11, act-3,
rei-1, lir-2, npp-21, irld-19, srw-76, nas-38, col-133, F33E2.5, F59B1.4, ntl-2.1, nhr-5, arrd-5, unc-63, F59B2.9, fbxb-112, seu-1, qars-1, fbxa-41, R08C7.1, C24H12.12, egrh-2, C49C8.6, lido-9, F55B11.7, T13A10.1,
srbc-57, Y46H3C.6, srlf-28, Y71G12B.31, rps-28, klc-1, F59A3.8, hil-6, Y26D4A.17, F26B1.8, oga-1, fbxa-84, Y73F8A.15, chil-14, hgap-2, acbp-5, fip-5, C49C3.10, F17B5.8, C09G1.4, Y71G10AR.1, str-174, mnr-1, npr-43, K04F1.1,
cpg-2, tag-250, Y39B6A.5, C50E10.1, R03H10.6, T04D3.5, C01G6.2, R08A2.5, C02G6.1, col-98, str-263, clc-21, fnci-1, algn-6, ptd-2, Y54E2A.4, col-163, Y57G11B.6, gst-27, lgmn-1, ZC395.4, T19H12.12, srt-65, M28.4, lcmt-1,
gex-3, sfrp-1, srd-74, vha-6, H14N18.4, clec-41, exc-6, ttr-23, C05D9.7, H12I19.115, txt-6, Y69A2AL.2, str-185, F10A3.11, nhr-186, bbln-1, inx-19, ilcr-2, C46G7.1, amt-3, mop-25.3, C34F11.2, comt-5, ztf-28, nkat-3,
F47E1.1, Y57G11A.5, dmsr-15, srsx-2, dpy-31, clec-175, F40F9.3, hop-1, Y67D8C.2, F08D12.4, K11D9.3, frm-8, unc-29, clec-40, C45B11.9, F17A9.5, acs-16, srbc-9, srr-7, adss-1, plpp-1.1, F58B4.2, bpnt-1, gcy-2, dgn-1,
F54D12.8, gtnt-34, pdzd-8, W02D9.4, Y44F5A.1, C25E10.11, C47E12.9, C14B1.2, fbxb-69, vha-8, C31H2.4, ZK688.5, algn-2, ksr-2, mrps-18B, pro-2, srz-78, F28B12.1, srx-55, nhr-246, ifta-1, dmsr-7, ooc-5, Y106G6D.4, C07B5.6,
ZC477.10, srw-63, F27C1.1, D2030.3, wdr-31, M195.2, clec-27, sec-20, lec-7, Y57A10C.11, C55A6.6, C14A4.8, C17C3.9, asp-15, C03C10.2, irk-2, unc-44, bre-3, Y55F3BL.4, oac-58, F28E10.4, mkk-4, cpr-5, sftb-1, wah-1,
F20D6.1, C55H1.1, clec-172, apc-11, srab-3, Y48E1C.2, T25D10.4, scyl-1, fbxa-105, ptr-25, F14D7.3, blos-9, clec-50, Y57G11C.36, ZK863.1, Y75B8A.37, dph-6, semo-1, C01G8.1, Y53F4B.14, C53D5.5, lgc-29, F20D12.7, W05G11.2, npp-27,
pugs-6, K08H10.10, F28A10.10, F11A10.6, Y46H3C.4, ceh-93, srh-50, ckb-1, srh-171, ced-10, W07G4.1, spp-5, lgc-42, srh-266, C34F6.11, K05B2.2, ska-1, lbp-4, dbr-1, srh-82, Y65B4BR.1, str-206, sek-1, F34D10.4, 6R55.2,
E04D5.4, fbxa-203, hlb-1, sdz-10, srd-26, Y1B5A.1, hex-4, znf-474, C01G10.7, F33G12.3, dhs-1, ZC373.2, Y26G10.1, F40E3.5, cyp-33C3, H35N09.1, C05E4.15, cnd-1, bltp-3B, lin-35, F54C8.1, F25H5.7, B0034.2, F47B10.9, C09E7.8,
acdh-5, smg-2, snet-1, M01A8.1, popl-7, hlh-14, puf-4, Y71H2AR.2, srr-6, kin-21, msp-3, acox-1.3, ZK1037.6, Y65B4A.8, C43D7.8, asd-2, puf-5, glb-15, dnj-30, dylt-1, T15B12.2, T02B11.9, F55D12.2, tppp-1, acy-4,
H10E21.1, ZK550.6, C25H3.17, pigk-1, lsm-8, ent-3, dyc-1, pal-1, C26C6.6, C28H8.8, fat-7, dsh-1, T14A8.2, F47D12.7, C35E7.6, pmt-2, srp-2, msp-57, srt-25, Y53F4B.62, F10C2.5, F16B4.5, F48F7.6, dpy-14, F52E1.3,
fbxa-100, W09G12.7, Y19D10A.8, sto-2, etfr-1, fbxa-67, hrg-10, F38A6.4, C46F11.4, C14B4.2, Y54E10BL.1, kvs-5, hmgs-1, clec-262, C34B4.5, pqn-59, srg-3, srd-31, fbxa-16, nduf-2.2, rpa-3, syp-4, cnx-1, apm-1, F37H8.5,
fbxb-70, T04C9.1, D2045.9, hpo-6, pyp-1, rab-11.1, srh-25, VF13D12L.3, K02E2.1, F44E5.2, Y40A1A.2, R12C12.6, nlp-11, srlf-27, wht-1, F36D1.9, cal-3, Y81G3A.6, T07F12.4, nhx-3, R05D8.11, mrps-26, lmtr-2, lin-61, tric-1B.2,
sru-22, F09C6.12, C44B12.6, Y67D8C.6, soc-3, lurp-2, T06A10.106, R07C12.1, memi-1, fipr-20, clec-128, lin-41, clec-193, nhr-230, C02F5.10, T25B2.4, ugt-48, clec-261, fbxa-20, ilys-6, clec-153, cap-1, Y54E5A.2, Y39B6A.42, dod-18,
F15E6.6, math-25, cyp-13B1, ogr-2, swan-2, B0564.6, F41E6.7, F27D4.7, dnj-27, C15C6.1, Y48G9A.12, let-391, K09H9.7, math-2, ora-1, pqn-20, mog-5, nstp-8, sdz-8, fld-1, T13A10.2, C54F6.17, F53F4.7, atg-18, tut-2,
pas-4, rplp-0, pqn-80, spex-1, cyn-16, F13C5.2, C42C1.8, F58E6.5, K01A2.12, hsp-12.2, gpx-5, C33F10.12, T04A11.2, abcf-3, cdc-25.3, sec-61.G, srt-32, bcmo-1, Y34B4A.7, parg-1, F19C7.2, E02D9.1, col-170, ints-1, srx-65,
str-108, rbpl-1, dbd-17, T09D3.9, noca-1, spia-1, ser-3, unc-58, ttr-5, tni-1, F54E2.4, ZK402.2, T23E1.3, ztf-13, sth-1, H04J21.1, srbc-37, Y17G7B.22, Y41C4A.7, unc-22, grl-14, clh-6, ketn-1, rsa-2, mgl-3,
B0524.6, T23G4.2, ftn-2, K06H6.2, K08F11.1, Y73F8A.14, C02F4.4, nhr-214, T08G5.3, soc-2, oxy-4, sre-44, pud-1.1, dip-2, Y69A2AR.1, C33H5.16, flp-13, myo-1, ciao-2B, rpb-9, ZK1321.4, orai-1, srg-48, gpd-3, zig-13,
cnk-1, M88.3, smgl-1, K11H12.7, athp-3, Y44A6D.5, C46F4.3, nos-1, mltn-6, M60.7, pdi-2, F28C1.3, F28F9.2, acl-8, trpp-3, F22B3.5, tsp-12, T19H5.6, F57C2.4, K04A8.3, dpy-10, pst-1, chtb-2, Y59E9AR.2, H10D12.2,
hsd-2, Y73F4A.2, B0228.7, nrf-5, T26F2.1, B0252.5, C50E3.12, rgs-10, Y66D12A.11, gpa-8, srt-64, T09F5.10, F54H5.2, pas-1, srt-16, nhr-42, str-170, F55A12.2, Y71A12B.24, F23F1.2, T12G3.4, srh-173, W04H10.2, dhc-4, linc-121,
sup-36, F33D11.6, Y73E7A.1, ssp-31, C14C11.1, ccf-1, rpc-11, F57E7.2, srx-20, ptp-4A2, trcs-1, C27B7.7, hlh-2, zak-1, aos-1, crn-2, sdz-1, lin-7, K07A1.4, rps-6, nlp-5, rike-1, C25H3.1, F54D12.1, F25B5.6,
T22B2.3, cest-3, Y38H8A.2, T16G1.6, C02F5.12, F22D6.9, Y92H12A.5, rsp-3, kin-31, fat-1, Y37H9A.2, ins-8, ZK185.4, vtip-1, str-177, F58H7.1, srj-4, F48E8.3, chin-1, F59F5.4, mei-1, sax-1, Y69H2.17, kin-10, mfsd-8.4,
srh-104, dpm-1, atp-1, ceh-79, M03C11.3, dhhc-2, mrpl-24, C17H12.2, Y105C5B.19, col-177, clec-162, Y40H7A.3, C32D5.12, C53D6.5, lst-6, cest-27, K01B6.4, gmap-1, cdap-2, pmk-1, Y73B6BL.29, str-153, R10E8.2, ehbp-1, C48B4.7,
rfp-1, pqn-8, Y51A2A.5, R11G10.4, set-25, F11A5.13, cyp-31A3, F59C6.3, F42G2.5, W04G5.9, mcrs-1, adt-1, imp-3, rde-2, Y73C8C.10, C10C5.5, srbc-13, eef-2, idh-2, F49H12.2, srh-291, gcy-4, srx-134, dop-2, sgk-1,
B0244.9, T02G6.4, Y71F9AR.2, oac-7, clec-243, top-3A, Y71F9AL.11, C16C8.20, haf-7, F48E3.6, tbc-2, C08E3.13, Y97E10AL.1, rpl-10a, Y57E12B.1, insc-1, fem-2, C30F2.2, ins-24, npa-1, gta-1, hcp-4, comt-1, gipc-1, ugt-25,
K12C11.1, swd-2.1, mrpl-17, K04B12.2, lipl-7, T27E4.5, E02C12.10, ced-12, unc-23, dscc-1, F14H12.2, glrx-5, enpl-1, pqn-78, rsd-2, M04D5.4, C18H2.4, sig-7, C17B7.4, prom-1, T24H7.2, Y57G11C.8, ZK856.7, gmap-3, ent-1,
F26A1.4, C16C2.4, plx-1, clec-150, F12A10.6, pmk-2, F41E6.5, grd-2, glb-20, nhr-212, cng-3, dlst-1, hasp-2, D1081.5, F58G6.3, oac-31, B0222.11, Y59E9AR.7, T04F3.4, Y57A10C.10, air-2, ZK666.11, srj-57, F21D9.11, F34H10.1,
F28B3.6, rps-7, cat-1, gst-11, F36H5.9, F45D11.14, Y62H9A.4, mafr-1, npr-44, F57G12.2, nas-13, F25H2.4, dom-3, BE10.3, F16G10.1, C50E3.2, fbxb-111, B0250.5, Y22D7AL.11, F52G3.1, K08F4.12, lact-9, skn-1, frm-5.1, flh-2,
T15D6.11, C11D2.7, sre-22, fbxa-163, clec-34, C08E8.5, leo-1, dnj-4, nhr-260, sre-43, B0280.2, T19D2.3, C08E8.10, cyp-34A7, lpd-7, dpy-6, mgl-1, sec-62, che-3, Y37D8A.4, gly-7, K03H4.2, F09F9.3, din-1, sphk-1,
T26E4.9, F29B9.8, col-137, Y42A5A.1, R13D11.4, T26H5.8, gei-13, srw-38, srg-20, T08E11.1, K02F3.9, T25D10.1, F23F1.6, aldo-2, math-4, T20D4.15, ptr-4, fbxb-42, C07H6.2, ric-19, hpx-2, rig-5, R148.4, mrps-2, C53D6.8,
F53E10.3, K02E7.4, cyp-44A1, Y51F10.4, btb-19, ttc-39B, tbx-43, C38C3.8, Y6E2A.4, lin-25, lgc-25, B0303.7, ZC373.5, C14A6.8, srw-10, cutl-25, glb-2, clec-46, Y54G2A.10, F59D12.5, tmem-120, srh-113, T05E7.4, srj-54, pac-1,
czw-1, zip-6, sago-1, Y41D4B.4, F54E7.6, scpl-1, tag-123, Y37D8A.19, srh-283, Y53F4B.9, T13C5.6, ZK688.11, H25K10.1, Y62E10A.13, nhr-266, Y55F3AM.11, str-69, chil-8, gtnt-53, bli-5, F26F2.9, smcr-8, F07E5.4, F33D11.1, Y65B4A.4,
C39D10.1, Y105C5A.1269, clec-87, mals-1, Y26G10.6, Y32B12C.3, W02A2.9, hpo-29, Y43F8B.14, sss-1, M116.2, H40L08.2, F20B6.5, B0294.3, srh-3, T08H10.3, msa-1, Y116A8C.24, ven-1, chtl-1, C26E6.1, sdz-20, ras-2, F22E5.8, T02H6.4,
chca-1, F53C3.4, skr-16, Y105C5A.22, irld-67, npr-41, Y45F10B.3, W06G6.17, phac-1, F21E9.6, Y73B3A.7, nssp-38, C33G3.6, T20D4.4, spo-11, thn-3, C43D7.7, F42C5.6, odr-8, cpr-3, C25H3.14, pqn-29, ZK353.10, K04A8.10, Y49E10.27,
mfsd-10, spp-4, Y57G11C.38, F56D1.1, rei-2, sumv-1, tfbm-1, Y17D7B.4, Y55F3BR.1, F20E11.18, col-86, sars-1, ubh-1, yif-1, F17C11.11, rcs-1, pigq-1, Y71G12B.3, M05D6.8, unc-132, ZK632.14, ZK632.12, srb-12, F56H1.10, R02D3.8,
hot-2, cpt-5, F26D11.4, F36D3.14, Y54F10AM.6, sel-11, F46B3.15, col-126, taf-2, clec-49, rnst-2, F11D11.3, C17G10.3, math-17, Y47G6A.7, F11A5.16, vps-51, Y48G9A.7, Y39A1A.24, lin-59, sem-5, clec-43, F11C1.1, Y54G2A.42, Y6B3B.9,
hil-5, K06B4.4, ZK849.1, ugt-38, bath-36, K02E11.6, rpl-34, gfi-2, memi-3, cyp-33A1, srt-5, rbbp-5, gln-6, M01G12.2, best-2, C35A11.2, F36D4.5, fbxa-51, gln-5, ZC21.10, srxa-4, W06D4.3, ztf-14, clec-265, fbxa-7,
srbc-76, F33E2.10, cyn-2, T28F12.1, nhr-40, str-94, F43C11.6, nhr-209, let-23, allo-1, amx-2, tbx-35, Y53F4B.16, Y27F2A.10, clec-12, R11F4.2, F41C3.11, hpd-1, nhr-193, Y69E1A.5, vit-5, znf-622, F23A7.8, pst-2, Y111B2A.21,
ugt-45, srab-21, fbxa-18, F44E2.8, gsp-1, K09F6.11, Y71A12C.2, smgl-2, nlp-79, flp-34, pas-2, F58G1.2, srv-3, chch-3, glb-14, ifc-1, C13A2.12, C49F5.3, flr-1, hum-5, npr-28, stl-1, tni-4, F22G12.4, manf-1,
R11G11.3, mec-4, col-153, C16C8.14, chil-25, ecps-2, C41G11.1, Y37H2A.7, F11E6.10, nol-16, C15C6.3, srr-2, T22C8.3, F55A11.7, W05F2.7, F52C6.2, Y102A5C.2, twk-13, Y19D10A.4, oac-19, R06C1.6, F54E2.1, W01D2.3, F54F7.3, C08F11.10,
slc-25A18.1, F29D10.3, C13A2.11, csp-3, K04C2.8, fce-1, F56C4.2, Y110A2AM.4, D1069.3, C01G10.1, lbp-5, C06C6.8, nssp-45, mfsd-13.2, clp-3, lact-3, irld-8, grwd-1, lsy-12, F37D6.3, F19C7.8, nssp-48, F58H1.8, Y32B12B.8, mdh-2,
C33D3.5, ttr-4, dbn-1, clec-105, ugt-34, T12G3.6, T07F8.1, Y18H1A.8, srh-123, txl-1, clec-181, ccch-3, fbxb-34, bub-1, K07E8.1, F54D10.5, F32D1.7, fmo-3, rpn-2, rbm-26, nlp-71, C45G9.9, str-161, tag-65, eng-1,
lin-42, T20B6.1, lin-32, lin-66, C13G5.2, perm-5, T22B2.5, mps-4, W10D9.2, Y50E8A.5, Y39E4B.13, dpy-28, Y39E4A.1, magu-1, nhr-119, srh-295, kin-18, B0303.14, Y49E10.29, cids-1, col-166, R11G1.7, C55C3.7, C33B4.2, hrg-5,
pfn-1, mans-1, str-146, F17A2.13, C24A3.4, bath-9, T11F8.2, sra-21, R04B5.11, end-3, C08G5.1, Y5H2A.4, R12E2.6, F11A1.2, C53D6.7, F09C11.1, elt-2, fbxb-85, F56C3.5, K01A2.3, irld-23, dhc-1, C27A7.3, srsx-28, otpl-4,
C02F12.5, nduc-2, arrd-20, snu-13, prk-2, F44A2.5, snb-7, srh-192, F48A11.4, T07D3.9, C49C3.20, W06H8.4, hpl-1, clec-259, irld-7, str-82, F56D5.5, snx-17, Y39A1A.2, srh-27, W06D11.2, acdh-3, gmps-1, clec-190, cdk-11.1,
rpt-3, T24A6.16, F21D12.2, R12H7.4, mrpl-4, clec-156, ZK673.11, nhr-163, M7.12, lin-12, ddo-3, C47A10.12, ccdc-149, kin-19, Y25C1A.7, ZK1321.1, glb-10, K10C3.4, nssp-37, ins-22, gly-13, C29F7.10, CC8.1, srw-124, sca-1,
tsp-3, F38E9.1, mrps-25, rmh-2, C15C7.4, zipt-3, C36B1.13, F27E5.8, sptl-2, rpl-35A, tsp-5, F42G4.7, F15H9.1, dpt-1, Y106G6G.6, clc-33, dct-1, srh-67, nlp-68, C08F11.1, F38B6.8, pno-1, srd-40, Y38C1AB.1, T04B8.1,
srbc-14, arx-2, D1022.4, nhr-65, ZK637.4, Y73B6BL.20, swsn-6, melo-3, sdpn-1, mrps-5, bra-1, F52D2.7, saeg-2, D1054.8, T08G5.8, F07G11.2, F39H12.3, hrpk-2, sdf-9, plk-3, best-18, ZK637.12, gpx-4, R01E6.5, nhr-155,
sqv-4, endu-2, srbc-50, K05F1.9, F53H4.2, K07H8.7, Y71F9AL.8, srh-194, B0464.9, K07E3.2, nuo-2, srx-135, D2062.5, ZK686.5, lbp-2, rpa-4, crn-4, spe-12, srb-17, rpl-38, rrsr-1, F16B3.2, fbxb-26, ttr-31, snr-5,
mel-32, fbxa-54, Y66D12A.1, B0244.7, dos-2, ceh-13, W03G9.5, ugt-43, unc-89, Y51H4A.8, hmp-2, ver-4, JC8.16, bgnt-1.6, gldi-10, C30E1.4, F22B8.7, srw-66, dyf-3, srz-53, ani-2, mrps-28, vap-2, T10C6.7, pms-2,
W05H12.4, nmt-1, rpap-2, rfth-1, str-119, Y45F10C.6, dbd-14, srt-47, mdt-11, nhr-243, Y58A7A.5, DC2.5, znfx-1, tps-2, klp-4, acd-3, pgph-3, chts-1, T10H9.8, hosl-1, K07B1.4, Y54E10A.10, clec-52, edc-3, abf-5,
slc-36.5, puf-8, dbd-9, F19C7.4, F46C5.10, Y53C12A.11, grl-26, C01F1.6, pept-3, ept-1, K06H6.6, nlp-56, srv-28, hrpf-2, Y39H10A.5, Y70C5B.1, gadr-1, che-13, Y40C7B.4, Y54F10BM.3, mlc-6, F22H10.3, mdt-17, hmg-1.2, B0416.2,
vps-26, nhr-192, C08E8.6, lgc-52, Y48G1A.1, clec-231, hpo-33, gpx-1, T18D3.9, ugt-33, srbc-29, K02B2.6, puf-9, ech-5, bre-4, F26G1.3, JC8.7, F47B7.2, hmt-1, ttc-37, C05D11.5, B0205.13, sri-27, srx-29, enee-1,
snf-3, Y7A5A.2, T24D5.3, F54C9.9, D1022.5, hut-1, F36H12.14, srh-203, srg-66, sfxn-1.5, vhp-1, ins-23, lys-1, mage-1, str-139, T08G3.13, elo-9, tsp-2, F01F1.11, Y37H2C.1, swt-3, nhr-13, Y71F9AR.4, R10D12.1, lips-1,
C44B11.6, cyp-33C6, C27H2.2, K10H10.6, clec-71, eri-3, C38C6.5, cest-19, ppat-1, hprt-1, pqn-68, K03H6.5, rep-1, ain-1, Y55D5A.2, nhr-253, M28.8, lact-7, snr-6, ZK643.6, marc-6, srh-278, str-57, pqn-41, H12D21.2,
F13A2.6, msp-74, tag-244, pup-2, clec-80, fbxa-97, fbxa-106, mrpl-47, F26E4.2, C45G9.4, clec-75, col-60, B0252.1, srd-27, madf-6, mam-1, pqn-71, C17C3.3, str-90, poml-3, Y20C6A.4, F23G4.1, M117.4, Y17G9A.3, C08H9.18,
ent-6, srd-46, sdz-5, F55C9.11, abcf-1, lron-3, act-1, ubc-16, F53B6.13, mex-5, gpch-1, T07F12.2, T25B9.2, srh-62, vang-1, Y43C5A.2, magu-3, mogs-1, C08E8.11, Y57A10A.24, mod-1, Y59E9AL.36, pigc-1, R10D12.8, Y82E9BL.2,
ZC434.4, F48G7.13, F21D5.5, Y54F10AR.1, F52E1.17, Y70C5B.2, gtnt-58, osm-10, mau-2, chc-1, kola-3, tufm-2, BE10.1, B0302.2, tol-1, F43G6.17, timm-17B.1, F02D10.3, inx-15, H27M09.5, gst-10, Y48A6C.4, ZK228.13, col-54, srbc-3,
oac-51, ZK970.8, ran-5, pef-1, daf-18, asp-7, tofu-1, gen-1, lys-3, ima-1, EEED8.13, C16C10.4, C01B10.44, F14H3.14, srz-100, E02H1.6, elks-1, mup-2, Y105C5A.26, W02D7.8, srh-56, F29C4.4, D2063.1, C34C12.6, W02H5.11
